peptidyl-lysine modification to peptidyl-hypusine (GO:0008612)
Homo sapiens, miEAA, GO Annotations indirect mature

microRNAs (13):
hsa-miR-6749-3p, hsa-miR-6815-3p, hsa-miR-6803-3p, hsa-miR-642a-5p, hsa-miR-331-3p, hsa-miR-6795-3p, hsa-miR-6826-3p, hsa-miR-6810-3p, hsa-miR-186-5p, hsa-miR-6887-3p, hsa-miR-6801-3p, hsa-miR-149-5p, hsa-miR-4655-3p
